Organism: Drosophila melanogaster
Source: FlyBase phenotype annotations (phenotypic class, or the anatomical structure affected)

Genes whose perturbation gives this phenotype (4):
- Asx (Additional sex combs): Asx<3> (embryonic stage) PMID:16388795
- Pc (Polycomb): Pc<15> (embryonic stage) PMID:16388795; Pc<4> (embryonic stage) PMID:16388795
- ph-p (polyhomeotic proximal): ph-p<409> (embryonic stage) PMID:16388795; ph-p<504> (embryonic stage) PMID:16388795
- Psc (Posterior sex combs): Psc<1> (embryonic stage) PMID:16388795; Psc<15> (embryonic stage) PMID:16388795

Phenotype: telophase
